Gene set: commitment complex (GO:0000243)
Species: Caenorhabditis elegans
Database: WormEnrichr library Coexpression Predicted GO Cellular Component 2018
Set type: genes predicted for the term from their co-expression with genes already linked to it

Genes (110):
- act-2 (Actin-2)
- apc-11 (Anaphase-promoting complex subunit 11)
- asd-1 (RRM domain-containing protein)
- ash-2 (B30.2/SPRY domain-containing protein;Set1/Ash2 histone methyltransferase complex subunit ash-2)
- baf-1 (Barrier-to-autointegration factor 1)
- bir-1 (Chromosomal passenger complex protein bir-1)
- bub-3 (Mitotic checkpoint protein bub-3)
- bud-31 (Protein BUD31 homolog)
- cdl-1 (Histone RNA hairpin-binding protein)
- cdt-1 (CDT1 Geminin-binding domain-containing protein)
- ceh-21 (Homeobox protein ceh-21)
- ceh-39 (Homeobox protein ceh-39)
- chaf-1 (Chromatin assembly factor 1 subunit A dimerization domain-containing protein)
- cir-1 (CBF1-interacting co-repressor CIR N-terminal domain-containing protein)
- cks-1 (Cyclin-dependent kinases regulatory subunit)
- copz-1 (putative coatomer subunit zeta)
- cpf-2 (RRM domain-containing protein)
- crn-1 (Flap endonuclease 1)
- csc-1 (Chromosome segregation and cytokinesis defective protein 1)
- cyb-1 (G2/mitotic-specific cyclin-B1)
- cyn-11 (Peptidyl-prolyl cis-trans isomerase 11)
- dib-1 (Thioredoxin-like protein)
- dnj-23 (J domain-containing protein)
- dpff-1 (Zinc finger protein dpff-1)
- dpy-30 (Dosage compensation protein dpy-30)
- dss-1 (putative 26S proteasome complex subunit dss-1)
- efl-1 (E2F/DP family winged-helix DNA-binding domain-containing protein)
- elb-1 (Ubiquitin-like domain-containing protein)
- elof-1 (Transcription elongation factor 1 homolog)
- eme-1 (Crossover junction endonuclease MUS81;ERCC4 domain-containing protein)
- F33H2.3 (Acidic leucine-rich nuclear phosphoprotein 32-related protein 1)
- flh-3 (FLYWCH transcription factor 3)
- fndc-1 (FUN14 domain-containing protein fndc-1)
- frg-1 (Protein FRG1 homolog)
- glb-26 (Globin-like protein 26)
- grp-1 (GTP exchange factor for ARFs 1)
- ham-3 (SWI/SNF chromatin-remodeling accessory subunit 1)
- hda-3 (Histone deacetylase)
- hel-1 (Spliceosome RNA helicase DDX39B homolog)
- his-72 (Histone H3.3 type 2)
- hlh-2 (Helix-loop-helix protein hlh-2)
- hpl-2 (Chromobox protein homolog hpl-2)
- hrpa-1 (Heterogeneous nuclear ribonucleoprotein A1)
- htz-1 (Histone H2A.V)
- kbp-2 (Mediator of RNA polymerase II transcription subunit 21)
- kin-10 (Casein kinase II subunit beta)
- lido-9 (Alcohol dehydrogenase transcription factor myb/sant-like protein)
- lin-37 (uncharacterized protein)
- lin-53 (putative histone-binding protein lin-53)
- lin-54 (CRC domain-containing protein;Protein lin-54)
- lin-65 (ML domain-containing protein;RING-type domain-containing protein;uncharacterized protein)
- lmp-1 (LAMP family protein lmp-1)
- lsm-1 (U6 snRNA-associated Sm-like protein LSm1)
- lsm-4 (putative U6 snRNA-associated Sm-like protein LSm4)
- mdf-2 (HORMA domain-containing protein;Mitotic spindle assembly checkpoint protein MAD2A)
- mdt-18 (Mediator of RNA polymerase II transcription subunit 18)
- mis-12 (uncharacterized protein)
- mog-3 (Pre-mRNA-splicing factor CWC25 homolog)
- mrg-1 (Mortality factor related protein 1)
- ned-8 (Ubiquitin-like protein NEDD8)
- orc-2 (Origin recognition complex subunit 2)
- pcn-1 (Proliferating cell nuclear antigen)
- pmlr-1 (FHA domain-containing protein)
- pola-1 (DNA polymerase)
- ran-1 (GTP-binding nuclear protein ran-1)
- rbm-22 (Pre-mRNA-splicing factor RBM22)
- rbx-1 (RING-box protein 1)
- repo-1 (Splicing factor 3A subunit 2)
- rfc-2 (Replication factor C subunit 2)
- rfc-3 (Replication factor C subunit 3)
- rnp-2 (RRM domain-containing protein)
- rnp-3 (RRM domain-containing protein)
- rpb-10 (DNA-directed RNA polymerases I, II, and III subunit RPABC5)
- rpb-12 (DNA-directed RNA polymerases I, II, and III subunit RPABC4)
- rpb-6 (putative DNA-directed RNA polymerases I, II, and III subunit RPABC2)
- rpb-7 (DNA-directed RNA polymerase II subunit RPB7)
- rpb-8 (putative DNA-directed RNA polymerases I, II, and III subunit RPABC3)
- rsp-2 (putative splicing factor, arginine/serine-rich 2)
- rsp-3 (putative splicing factor, arginine/serine-rich 3)
- rsp-4 (putative splicing factor, arginine/serine-rich 4)
- rsp-6 (putative splicing factor, arginine/serine-rich 6)
- rsp-8 (RNA-binding protein;RRM domain-containing protein)
- rtfo-1 (RNA polymerase-associated protein RTF1 homolog)
- sas-6 (Spindle assembly abnormal protein 6)
- set-1 (Histone-lysine N-methyltransferase set-1;SET domain-containing protein)
- sex-1 (Steroid hormone receptor family member cnr14)
- sftb-6 (Splicing factor 3B subunit 6-like protein)
- smo-1 (Small ubiquitin-related modifier)
- snfc-5 (SWI/SNF Subunit INI1 DNA binding domain-containing protein)
- snr-2 (putative small nuclear ribonucleoprotein-associated protein B)
- snr-3 (Sm domain-containing protein;putative small nuclear ribonucleoprotein Sm D1)
- snr-4 (putative small nuclear ribonucleoprotein Sm D2)
- snr-5 (putative small nuclear ribonucleoprotein F)
- snr-6 (putative small nuclear ribonucleoprotein E)
- snrp-3 (U1 small nuclear ribonucleoprotein C)
- snu-13 (Small nuclear ribonucleoprotein associated homolog 13)
- spcs-2 (Signal peptidase complex subunit 2)
- swan-1 (WD_REPEATS_REGION domain-containing protein)
- T07F10.3 (RRM domain-containing protein)
- T19H12.2 (Acidic leucine-rich nuclear phosphoprotein 32-related protein 2)
- taf-10 (Transcription initiation factor TFIID subunit 10)
- tass-1 (Protein FAM32A)
- tba-1 (Tubulin alpha chain)
- tipn-1 (Protein TIPIN homolog)
- top-1 (DNA topoisomerase 1)
- uaf-2 (RNA-binding protein;Splicing factor U2AF 35 kDa subunit)
- unc-37 (Transcription factor unc-37)
- ung-1 (Uracil-DNA glycosylase)
- Y48A6B.3 (Putative H/ACA ribonucleoprotein complex subunit 2-like protein)
- zen-4 (Kinesin-like protein)
